termination of RNA polymerase II transcription, poly(A)-coupled
Canis lupus familiaris, Gene Ontology annotations

An RNA polymerase II transcription termination process in which cleavage and polyadenylylation of the mRNA 3' end are coupled to transcription termination.

Identifier: GO:0030846
Parent terms: is a termination of RNA polymerase II transcription
Aspect: biological process
Evidence codes: IBA biological aspect of ancestor

Genes annotated directly (2):
- PCF11 (PCF11 cleavage and polyadenylation factor subunit): involved in, IBA
- SCAF8 (SR-related CTD associated factor 8): involved in, IBA
